Organism: Homo sapiens
Source: Orphanet rare diseases and associated genes

Associated genes (1):
- NR3C2 (nuclear receptor subfamily 3 group C member 2): disease-causing germline mutation(s) (loss of function), PMID:16757525 PMID:19571553

Disease: Renal pseudohypoaldosteronism type 1
A form of pseudohypoaldosteronism type 1 characterized by mild mineralocorticoid resistance that is restricted to the kidneys and that usually improves in early childhood. Typical presentation is in the neonatal period with weight loss, failure to thrive, vomiting and dehydration in association with hyponatremia, hyperkalemia and metabolic acidosis as well as elevated aldosterone and renin levels.
Identifier: ORPHA:171871
Parent terms: is a Pseudohypoaldosteronism type 1
